Organism: Rattus norvegicus
Source: miEAA, GO Annotations indirect mature

microRNAs (12):
rno-miR-322-5p, rno-miR-9a-5p, rno-miR-378a-5p, rno-miR-200a-3p, rno-miR-34a-5p, rno-miR-138-5p, rno-miR-34a-3p, rno-miR-140-5p, rno-miR-20a-5p, rno-miR-133a-5p, rno-miR-93-5p, rno-miR-17-5p

microRNA set: enzyme inhibitor activity (GO:0004857)
